GO term: heterochromatin boundary formation
Species: Mus musculus
Database: Gene Ontology annotations
Description: A process that forms a boundary that limits the spreading of heterochromatin along a chromosome.
Identifier: GO:0033696
Synonyms: regulation of extent of heterochromatin formation
Parent terms: is a heterochromatin organization; part of heterochromatin formation
Aspect: biological process
Evidence codes: ISO sequence orthology; ISS sequence or structural similarity

Genes annotated directly (2):
- Ubr5 (ubiquitin protein ligase E3 component n-recognin 5): involved in, ISS; ISO
- Trip12 (thyroid hormone receptor interactor 12): involved in, ISS; ISO
